Organism: Caenorhabditis elegans
Source: Gene Ontology annotations
Aspect: biological process
Evidence codes: IBA biological aspect of ancestor; IGI genetic interaction; IMP mutant phenotype

Genes annotated directly (3):
- mrt-1 (5' exonuclease Apollo): involved in, IGI with mrt-2 PMID:19779462; IGI with trt-1 PMID:19779462
- mrt-2 (Cell cycle checkpoint protein RAD1 homolog mrt-2): involved in, IMP PMID:19779462
- trt-1 (Telomerase reverse transcriptase): involved in, IMP PMID:19779462

Genes annotated directly: involved in, IBA (5):
- garr-1 (putative H/ACA ribonucleoprotein complex subunit 1-like protein)
- R03H10.6 (Replication protein A OB domain-containing protein)
- R03H10.7 (Replication protein A OB domain-containing protein)
- rad-50 (DNA repair protein rad-50;Zinc-hook domain-containing protein)
- rpa-1 (putative replication factor A 73 kDa subunit)

GO term: telomere maintenance via telomerase
The maintenance of proper telomeric length by the addition of telomeric repeats by telomerase.
Identifier: GO:0007004
Synonyms: telomerase-dependent telomere maintenance
Parent terms: is a RNA-templated DNA biosynthetic process; is a telomere maintenance via telomere lengthening
